# heart disease (part 1 of 2)

Organism: Danio rerio
Source: Alliance of Genome Resources disease annotations
Further genes annotated only to more specific terms: 1380
Evidence codes: IEA electronic annotation; TAS traceable author statement

A cardiovascular system disease that involves the heart.

Associated genes (591):
- abcc9: marker via orthology, IEA based on Abcc9 (Rno)
- acacb: marker via orthology, IEA based on Acacb (Rno)
- ace: implicated via orthology, IEA based on ACE (Hsa)
- ace2: implicated via orthology, IEA based on ACE2 (Hsa)
- acot21: marker via orthology, IEA based on Acot2 (Rno)
- acot22: marker via orthology, IEA based on Acot2 (Rno)
- acta1a: marker via orthology, IEA based on Acta1 (Rno)
- acvr1ba: marker via orthology, IEA based on Acvr1b (Rno)
- ada: marker via orthology, IEA based on ADA (Hsa)
- adamts13: marker via orthology, IEA based on ADAMTS13 (Hsa)
- adipoqa: marker via orthology, IEA based on ADIPOQ (Hsa)
- adipoqb: marker via orthology, IEA based on ADIPOQ (Hsa)
- adma: marker via orthology, IEA based on ADM (Hsa)
- admb: implicated via orthology, IEA based on Adm (Rno) | marker via orthology, IEA based on ADM (Hsa)
- adrb1: implicated via orthology, IEA based on ADRB1 (Hsa), Adrb1 (Rno) | marker via orthology, IEA based on ADRB1 (Hsa)
- adrb2a: implicated via orthology, IEA based on ADRB2 (Hsa)
- adrb2b: implicated via orthology, IEA based on ADRB2 (Hsa)
- adrb3a (adrenoceptor beta 3a): implicated via orthology, IEA based on ADRB3 (Hsa)
- adrb3b: implicated via orthology, IEA based on ADRB3 (Hsa)
- agt: implicated via orthology, IEA based on Agt (Rno)
- agtr1a: implicated via orthology, IEA based on AGTR1 (Hsa)
- agtr1b: implicated via orthology, IEA based on AGTR1 (Hsa), Agtr1a (Rno); IEA based on AGTR1 (Hsa) | marker via orthology, IEA based on Agtr1a (Rno), Agtr1b (Rno)
- agxt2: implicated via orthology, IEA based on AGXT2 (Hsa)
- ahr1a: marker via orthology, IEA based on Ahr (Rno)
- ahr1b: marker via orthology, IEA based on Ahr (Rno)
- akr1b1.1: implicated via orthology, IEA based on Akr1b1 (Rno)
- akr1b1.2 (aldo-keto reductase family 1, member B1 (aldose reductase), tandem duplicate 2): implicated via orthology, IEA based on Akr1b1 (Rno)
- akt1: implicated via orthology, IEA based on Akt1 (Rno)
- aldh2.1: marker via orthology, IEA based on Aldh2 (Rno)
- aldh2.2: marker via orthology, IEA based on Aldh2 (Rno)
- ampd1: implicated via orthology, IEA based on AMPD1 (Hsa)
- ank2a (ankyrin 2a, neuronal): implicated via orthology, IEA based on ANK2 (Hsa)
- ank2b: implicated via orthology, IEA based on ANK2 (Hsa)
- ankrd1a: implicated via orthology, IEA based on Ankrd1 (Rno)
- ankrd1b: implicated via orthology, IEA based on Ankrd1 (Rno)
- anxa2a: marker via orthology, IEA based on Anxa2 (Rno)
- anxa2b: marker via orthology, IEA based on Anxa2 (Rno)
- anxa5a: marker via orthology, IEA based on Anxa5 (Rno)
- anxa5b: marker via orthology, IEA based on Anxa5 (Rno)
- apcs: marker via orthology, IEA based on CRP (Hsa), Crp (Rno) | implicated via orthology, IEA based on CRP (Hsa)
- apln: marker via orthology, IEA based on Apln (Rno)
- apoa4a: implicated via orthology, IEA based on APOA4 (Hsa)
- apoa4b.1: implicated via orthology, IEA based on APOA4 (Hsa)
- apoa4b.2: implicated via orthology, IEA based on APOA4 (Hsa)
- apoa4b.3: implicated via orthology, IEA based on APOA4 (Hsa)
- apoba: implicated via orthology, IEA based on APOB (Hsa)
- apobb.1: implicated via orthology, IEA based on APOB (Hsa)
- apobb.2: implicated via orthology, IEA based on APOB (Hsa)
- apoc2: implicated via orthology, IEA based on APOC2 (Hsa)
- apoea: implicated via orthology, IEA based on APOE (Hsa)
- apoeb: implicated via orthology, IEA based on APOE (Hsa)
- arnt (aryl hydrocarbon receptor nuclear translocator): marker via orthology, IEA based on Arnt (Rno)
- atf3: implicated via orthology, IEA based on ATF3 (Hsa)
- atg16l1: marker via orthology, IEA based on Atg16l1 (Rno)
- atg5 (ATG5 autophagy related 5 homolog (S. cerevisiae)): marker via orthology, IEA based on Atg5 (Rno)
- atp1a2a: implicated via orthology, IEA based on Atp1a2 (Rno)
- atp2a1: implicated via orthology, IEA based on SERCA (Dme)
- atp2a2a: marker via orthology, IEA based on Atp2a2 (Rno) | implicated via orthology, IEA based on Atp2a2 (Rno), SERCA (Dme)
- atp5f1d: marker via orthology, IEA based on Atp5f1d (Rno)
- atp5pf: marker via orthology, IEA based on Atp5pf (Rno)
- avpr1aa: implicated via orthology, IEA based on Avpr1a (Rno)
- avpr1ab: implicated via orthology, IEA based on Avpr1a (Rno)
- bada: implicated via orthology, IEA based on Bad (Rno)
- badb: implicated via orthology, IEA based on Bad (Rno)
- baxa: marker via orthology, IEA based on Bax (Rno)
- bcl2a: marker via orthology, IEA based on Bcl2 (Rno)
- bdkrb2: marker via orthology, IEA based on Bdkrb2 (Rno)
- becn1: marker via orthology, IEA based on Becn1 (Rno)
- bmp10: marker via orthology, IEA based on Bmp10 (Rno)
- ca9: marker via orthology, IEA based on Ca9 (Rno)
- cacna1g: marker via orthology, IEA based on Cacna1g (Rno)
- cacna2d2a: implicated via orthology, IEA based on Cacna2d2 (Rno) | marker via orthology, IEA based on CACNA2D2 (Hsa), Cacna2d2 (Rno)
- cacna2d2b: marker via orthology, IEA based on CACNA2D2 (Hsa), Cacna2d2 (Rno) | implicated via orthology, IEA based on Cacna2d2 (Rno)
- camk2d1: marker via orthology, IEA based on Camk2d (Rno)
- camk2d2: marker via orthology, IEA based on Camk2d (Rno)
- casp3a (caspase 3, apoptosis-related cysteine peptidase a): marker via orthology, IEA based on Casp3 (Rno)
- casp3b: marker via orthology, IEA based on Casp3 (Rno)
- casp8: marker via orthology, IEA based on Casp8 (Rno)
- caspa: marker via orthology, IEA based on Casp12 (Rno)
- caspb: marker via orthology, IEA based on Casp12 (Rno)
- caspbl: marker via orthology, IEA based on Casp12 (Rno)
- cat: marker via orthology, IEA based on Cat (Rno)
- cav1 (caveolin 1): marker via orthology, IEA based on Cav1 (Rno)
- ccl35.2: marker via orthology, IEA based on Ccl2 (Rno)
- ccl38.1: marker via orthology, IEA based on Ccl2 (Rno)
- ccl38.6: marker via orthology, IEA based on Ccl2 (Rno)
- ccn1: implicated via orthology, IEA based on CCN1 (Hsa)
- ccn2a: implicated via orthology, IEA based on Ccn2 (Rno)
- ccnd2a: marker via orthology, IEA based on Ccnd2 (Rno)
- ccnd2b: marker via orthology, IEA based on Ccnd2 (Rno)
- ccr11.1: implicated via orthology, IEA based on CCR5 (Hsa)
- ccr2: implicated via orthology, IEA based on CX3CR1 (Hsa); IEA based on CCR5 (Hsa)
- cd247 (CD247 molecule): implicated via orthology, IEA based on Cd247 (Rno)
- cd247l (CD247 antigen like): implicated via orthology, IEA based on Cd247 (Rno)
- cd36: implicated via orthology, IEA based on CD36 (Hsa); IEA based on Cd36 (Rno) | marker via orthology, IEA based on CD36 (Hsa), Cd36 (Rno)
- cd40: implicated via orthology, IEA based on CD40 (Hsa), Cd40 (Rno)
- cd40lg: marker via orthology, IEA based on CD40LG (Hsa), Cd40lg (Rno) | implicated via orthology, IEA based on Cd40lg (Rno)
- cd44b: marker via orthology, IEA based on Cd44 (Rno)
- cdh5: marker via orthology, IEA based on Cdh5 (Rno)
- cdkn1bb (cyclin dependent kinase inhibitor 1Bb): marker via orthology, IEA based on Cdkn1b (Rno)
- cetp: implicated via orthology, IEA based on CETP (Hsa)
- cnot1 (CCR4-NOT transcription complex, subunit 1): implicated via orthology, IEA based on Not1 (Dme)
- cnot4b: implicated via orthology, IEA based on Cnot4 (Dme)
- cnot6a: implicated via orthology, IEA based on twin (Dme)
- cnot6b: implicated via orthology, IEA based on twin (Dme)
- cnot6l: implicated via orthology, IEA based on twin (Dme)
- cnot7: implicated via orthology, IEA based on Pop2 (Dme)
- cnot8: implicated via orthology, IEA based on Pop2 (Dme)
- col1a1a: implicated via orthology, IEA based on Col1a1 (Rno)
- col1a1b: implicated via orthology, IEA based on Col1a1 (Rno)
- coq7: marker via orthology, IEA based on Coq7 (Rno)
- corin: implicated via orthology, IEA based on CORIN (Hsa) | marker via orthology, IEA based on Corin (Rno)
- cox5b2: marker via orthology, IEA based on Cox5b (Rno)
- cox5ba: marker via orthology, IEA based on Cox5b (Rno)
- cox5bb: marker via orthology, IEA based on Cox5b (Rno)
- cp: marker via orthology, IEA based on Cp (Rno)
- cpb2: implicated via orthology, IEA based on CPB2 (Hsa)
- cpt1aa: marker via orthology, IEA based on Cpt1a (Rno)
- crema: implicated via orthology, IEA based on CREM (Hsa)
- cremb: implicated via orthology, IEA based on CREM (Hsa)
- crp3: marker via orthology, IEA based on CRP (Hsa), Crp (Rno) | implicated via orthology, IEA based on CRP (Hsa)
- crp4: marker via orthology, IEA based on CRP (Hsa), Crp (Rno) | implicated via orthology, IEA based on CRP (Hsa)
- crp5: implicated via orthology, IEA based on CRP (Hsa)
- crp6: marker via orthology, IEA based on CRP (Hsa), Crp (Rno) | implicated via orthology, IEA based on CRP (Hsa)
- crp7: implicated via orthology, IEA based on CRP (Hsa) | marker via orthology, IEA based on CRP (Hsa), Crp (Rno)
- cryaba: implicated via orthology, IEA based on Cryab (Rno)
- cryabb: implicated via orthology, IEA based on Cryab (Rno)
- cs: implicated via orthology, IEA based on Cs (Rno)
- csf3a: implicated via orthology, IEA based on CSF3 (Hsa)
- csf3b: implicated via orthology, IEA based on CSF3 (Hsa)
- csrp3: marker via orthology, IEA based on Csrp3 (Rno)
- ctnnd1: marker via orthology, IEA based on Ctnnd1 (Rno)
- cxcl8b.3: marker via orthology, IEA based on PPBP (Hsa)
- cxcr4a (C-X-C motif chemokine receptor 4a): implicated via orthology, IEA based on Cxcr4 (Rno)
- cxcr4b: implicated via orthology, IEA based on Cxcr4 (Rno)
- cyba: implicated via orthology, IEA based on CYBA (Hsa)
- cyp11a1.1: marker via orthology, IEA based on Cyp11a1 (Rno)
- cyp11a1.2: marker via orthology, IEA based on Cyp11a1 (Rno)
- cyp11c1: marker via orthology, IEA based on Cyp11b1 (Rno) | implicated via orthology, IEA based on CYP11B2 (Hsa), Cyp11b2 (Rno)
- cyp1a (cytochrome P450, family 1, subfamily A): marker via orthology, IEA based on Cyp1a1 (Rno)
- cyp1b1: implicated via orthology, IEA based on Cyp1b1 (Rno)
- cyp2ad2: implicated via orthology, IEA based on CYP2J2 (Hsa)
- cyp2ad3: implicated via orthology, IEA based on CYP2J2 (Hsa)
- cyp2ad6: implicated via orthology, IEA based on CYP2J2 (Hsa)
- cyp2ae1 (cytochrome P450, family 2, subfamily AE, polypeptide 1): implicated via orthology, IEA based on CYP2J2 (Hsa)
- cyp2j20 (cytochrome P450, family 2, subfamily J, polypeptide 20): implicated via orthology, IEA based on CYP2J2 (Hsa)
- cyp2n13: implicated via orthology, IEA based on CYP2J2 (Hsa)
- cyp2p10: implicated via orthology, IEA based on CYP2J2 (Hsa)
- cyp2p6 (cytochrome P450, family 2, subfamily P, polypeptide 6): implicated via orthology, IEA based on CYP2J2 (Hsa)
- cyp2p7: implicated via orthology, IEA based on CYP2J2 (Hsa)
- cyp2p8: implicated via orthology, IEA based on CYP2J2 (Hsa)
- cyp2p9: implicated via orthology, IEA based on CYP2J2 (Hsa)
- cyp2v1: implicated via orthology, IEA based on CYP2J2 (Hsa)
- cyp2y3: implicated via orthology, IEA based on CYP2C19 (Hsa)
- dab2ipa: implicated via orthology, IEA based on DAB2IP (Hsa)
- dab2ipb: implicated via orthology, IEA based on DAB2IP (Hsa)
- dll4: marker via orthology, IEA based on Dll4 (Rno)
- drd2a: implicated via orthology, IEA based on Drd2 (Rno)
- drd2b: implicated via orthology, IEA based on Drd2 (Rno)
- dre-mir-21-1: marker via orthology, IEA based on MIR21 (Hsa)
- dre-mir-21-2: marker via orthology, IEA based on MIR21 (Hsa)
- dsc2l: marker via orthology, IEA based on Dsc2 (Rno)
- dsg2.1 (desmoglein 2, tandem duplicate 1): marker via orthology, IEA based on Dsg2 (Rno)
- dsg2l (desmoglein 2 like): marker via orthology, IEA based on Dsg2 (Rno)
- dusp1: marker via orthology, IEA based on Dusp1 (Rno)
- dusp5: marker via orthology, IEA based on Dusp5 (Rno)
- dyrk1aa: marker via orthology, IEA based on Dyrk1a (Rno)
- dyrk1ab: marker via orthology, IEA based on Dyrk1a (Rno)
- ece1: marker via orthology, IEA based on Ece1 (Rno)
- edn1: marker via orthology, IEA based on Edn1 (Rno)
- ednraa: marker via orthology, IEA based on EDNRA (Hsa)
- ednrab: marker via orthology, IEA based on EDNRA (Hsa)
- ednrba (endothelin receptor type Ba): marker via orthology, IEA based on EDNRB (Hsa)
- ednrbb: marker via orthology, IEA based on EDNRB (Hsa)
- egfra: implicated via orthology, IEA based on Egfr (Rno)
- eif4ea: implicated via orthology, IEA based on Eif4e (Rno)
- eif4eb: implicated via orthology, IEA based on Eif4e (Rno)
- eif4ebp1 (eukaryotic translation initiation factor 4E binding protein 1): implicated via orthology, IEA based on Eif4ebp1 (Rno)
- eif4g1a: marker via orthology, IEA based on Eif4g1 (Rno)
- enpp1: implicated via orthology, IEA based on ENPP1 (Hsa)
- ep300a: marker via orthology, IEA based on Ep300 (Rno)
- ep300b: marker via orthology, IEA based on Ep300 (Rno)
- ephx2 (epoxide hydrolase 2, cytoplasmic): implicated via orthology, IEA based on EPHX2 (Hsa)
- epx: marker via orthology, IEA based on MPO (Hsa)
- erbb2: marker via orthology, IEA based on ERBB2 (Hsa)
- errfi1a: implicated via orthology, IEA based on Errfi1 (Rno)
- esr2a: implicated via orthology, IEA based on ESR2 (Hsa)
- esr2b: implicated via orthology, IEA based on ESR2 (Hsa)
- ezh2: marker via orthology, IEA based on Ezh2 (Rno)
- f13a1a.1: implicated via orthology, IEA based on F13A1 (Hsa)
- f13a1b: implicated via orthology, IEA based on F13A1 (Hsa)
- f2: marker via orthology, IEA based on F2 (Hsa)
- f3a: implicated via orthology, IEA based on F3 (Hsa)
- f3b: implicated via orthology, IEA based on F3 (Hsa)
- f5: implicated via orthology, IEA based on F5 (Hsa)
- fads2: marker via orthology, IEA based on Fads1 (Rno), Fads2 (Rno) | implicated via orthology, IEA based on Fads2 (Rno)
- fbn1: marker via orthology, IEA based on Fbn1 (Rno) | implicated via orthology, IEA based on Fbn1 (Mmu)
- fgf2: marker via orthology, IEA based on FGF2 (Hsa), Fgf2 (Rno)
- fkbp1b: marker via orthology, IEA based on Fkbp1b (Rno)
- flt1: marker via orthology, IEA based on FLT1 (Hsa)
- foxo3a: marker via orthology, IEA based on Foxo3 (Rno)
- foxo3b: marker via orthology, IEA based on Foxo3 (Rno)
- fto: implicated via orthology, IEA based on FTO (Hsa)
- fxyd3: implicated via orthology, IEA based on Fxyd1 (Rno)
- fzd2: marker via orthology, IEA based on Fzd2 (Rno)
- gch1: implicated via orthology, IEA based on GCH1 (Hsa)
- gch2: implicated via orthology, IEA based on GCH1 (Hsa)
- gdf3: marker via orthology, IEA based on GDF1 (Hsa)
- ggt1a (gamma-glutamyltransferase 1a): marker via orthology, IEA based on GGT1 (Hsa)
- ggt1b: marker via orthology, IEA based on GGT1 (Hsa)
- gh1: implicated via orthology, IEA based on GH1 (Hsa)
- ghrl: implicated via orthology, IEA based on GHRL (Hsa) | marker via orthology, IEA based on Ghrl (Rno)
- gja1b: marker via orthology, IEA based on Gja1 (Rno)
- glula: implicated via orthology, IEA based on GLUL (Hsa)
- glulb: implicated via orthology, IEA based on GLUL (Hsa)
- gnai2a: implicated via orthology, IEA based on Gnai2 (Rno)
- gnai2b: implicated via orthology, IEA based on Gnai2 (Rno)
- gpia: implicated via orthology, IEA based on Pgi (Dme)
- gpib: implicated via orthology, IEA based on Pgi (Dme)
- gpt: marker via orthology, IEA based on Gpt (Rno)
- gpx1a: marker via orthology, IEA based on GPX1 (Hsa)
- gpx1b: marker via orthology, IEA based on GPX1 (Hsa)
- gpx3: marker via orthology, IEA based on GPX3 (Hsa), Gpx3 (Rno)
- gpx4a: marker via orthology, IEA based on GPX4 (Hsa)
- gpx4b: marker via orthology, IEA based on GPX4 (Hsa)
- gsk3ba: implicated via orthology, IEA based on Gsk3b (Rno)
- gsna (gelsolin a): marker via orthology, IEA based on Gsn (Rno)
- gsnb: marker via orthology, IEA based on Gsn (Rno)
- gsr: marker via orthology, IEA based on Gsr (Rno)
- gstm.1: marker via orthology, IEA based on Gstm2 (Rno), Gstm3 (Rno)
- gstm.2: marker via orthology, IEA based on Gstm2 (Rno), Gstm3 (Rno)
- gzm3.2: implicated via orthology, IEA based on CMA1 (Hsa)
- hamp: marker via orthology, IEA based on Hamp (Rno)
- hand2: marker via orthology, IEA based on Hand2 (Rno)
- has1: marker via orthology, IEA based on Has1 (Rno)
- has2: marker via orthology, IEA based on Has2 (Rno)
- hcn2b (hyperpolarization activated cyclic nucleotide gated potassium and sodium channel 2b): marker via orthology, IEA based on Hcn2 (Rno)
- hcn4: marker via orthology, IEA based on Hcn4 (Rno)
- hcn4l: marker via orthology, IEA based on Hcn4 (Rno)
- hdac8: marker via orthology, IEA based on Hdac8 (Rno)
- hif1aa: marker via orthology, IEA based on Hif1a (Rno)
- hif1ab (hypoxia inducible factor 1 subunit alpha b): marker via orthology, IEA based on Hif1a (Rno)
- hmgb1a: implicated via orthology, IEA based on HMGB1 (Hsa)
- hmgb1b: implicated via orthology, IEA based on HMGB1 (Hsa)
- hmgcra: implicated via orthology, IEA based on HMGCR (Hsa)
- hmgcrb: implicated via orthology, IEA based on HMGCR (Hsa)
- hmox1a: implicated via orthology, IEA based on HMOX1 (Hsa) | marker via orthology, IEA based on HMOX1 (Hsa), Hmox1 (Rno)
- hmox1b (heme oxygenase 1b): marker via orthology, IEA based on HMOX1 (Hsa) | implicated via orthology, IEA based on HMOX1 (Hsa)
- hp: marker via orthology, IEA based on HP (Hsa)
- hrasa (HRas proto-oncogene, GTPase a): implicated via orthology, IEA based on Ras85D (Dme)
- hrasb: implicated via orthology, IEA based on Ras85D (Dme)
- hsd11b1la (hydroxysteroid 11-beta dehydrogenase 1 like a): implicated via orthology, IEA based on HSD11B1 (Hsa)
- hsp70.1: implicated via orthology, IEA based on HSPA1A (Hsa)
- hsp70.3: implicated via orthology, IEA based on HSPA1A (Hsa)
- hsp70l (heat shock cognate 70-kd protein, like): implicated via orthology, IEA based on HSPA1A (Hsa)
- hspa1b: implicated via orthology, IEA based on HSPA1A (Hsa)
- hspb7: implicated, TAS (wcm4) PMID:29331499; TAS (wcm3) PMID:29331499
- hspd1: marker via orthology, IEA based on Hspd1 (Rno) | implicated via orthology, IEA based on HSPD1 (Hsa)
- igf1: marker via orthology, IEA based on Igf1 (Rno); IEA based on IGF1 (Hsa) | implicated via orthology, IEA based on IGF1 (Hsa), Igf1 (Rno)
- igf1ra: implicated via orthology, IEA based on Igf1r (Rno)
- igf1rb: implicated via orthology, IEA based on Igf1r (Rno)
- igfals: implicated via orthology, IEA based on IGFALS (Hsa)
- igfbp3: implicated via orthology, IEA based on IGFBP3 (Hsa)
- igfbp5a (insulin like growth factor binding protein 5a): implicated via orthology, IEA based on IGFBP5 (Hsa)
- igfbp5b: implicated via orthology, IEA based on IGFBP5 (Hsa)
- il1b: marker via orthology, IEA based on Il1b (Rno) | implicated via orthology, IEA based on IL1B (Hsa)
- il6: marker via orthology, IEA based on IL6 (Hsa), Il6 (Rno)
- irf8: implicated via orthology, IEA based on IRF8 (Hsa)
- itga2.2: implicated via orthology, IEA based on ITGA2 (Hsa)
- itga2.3 (integrin, alpha 2 (CD49B, alpha 2 subunit of VLA-2 receptor), tandem duplicate 3): implicated via orthology, IEA based on ITGA2 (Hsa)
- itga3a: marker via orthology, IEA based on Itga3 (Rno)
- itga3b: marker via orthology, IEA based on Itga3 (Rno)
- itgam.2: marker via orthology, IEA based on ITGAM (Hsa)
- itgav: implicated via orthology, IEA based on ITGAV (Hsa)
- itgb3a (integrin subunit beta 3a): implicated via orthology, IEA based on ITGB3 (Hsa)
- itgb3b: implicated via orthology, IEA based on ITGB3 (Hsa)
- jak2a: marker via orthology, IEA based on Jak2 (Rno)
- jak2b: marker via orthology, IEA based on Jak2 (Rno)
- jun: marker via orthology, IEA based on Jun (Rno)
- jupa: implicated via orthology, IEA based on JUP (Hsa)
- jupb: implicated via orthology, IEA based on JUP (Hsa)
- kat2b: implicated via orthology, IEA based on KAT2B (Hsa)
- kat8: implicated via orthology, IEA based on KAT8 (Hsa)
- kcnj11: marker via orthology, IEA based on Kcnj11 (Rno)
- kcnj8: implicated via orthology, IEA based on KCNJ8 (Hsa) | marker via orthology, IEA based on Kcnj8 (Rno)
- kcnk18: implicated via orthology, IEA based on sand (Dme)
- kcnk2b: marker via orthology, IEA based on Kcnk2 (Rno)
- kcnmb2a: implicated via orthology, IEA based on KCNMB1 (Hsa)

Identifier: DOID:114
Synonyms: cardiac disease; cardiac diseases; heart diseases
Parent terms: is a thoracic disease; is a cardiovascular system disease
Child terms with annotated genes: hereditary systemic amyloidosis 1 (1); cardiomyopathy (859); endocardium disease (24); pericardium disease (3); chronic atrial and intestinal dysrhythmia (1); FICUS syndrome (1); GM1 gangliosidosis type 1 (1); immunoglobulin light chain amyloidosis (2); agenesis of corpus callosum, cardiac, ocular, and genital syndrome (1); lethal congenital glycogen storage disease of heart (4); heart conduction disease (159); endocarditis (1); hypertensive heart disease (2); cystic echinococcosis (8); congenital heart disease (492); heart valve disease (358); congestive heart failure (331); Cardiac Arrhythmias (144); Cardiomegaly (381); Ventricular Outflow Obstruction (278); Myocardial Ischemia (655); heart aneurysm (3); toxocariasis (1)
